# nuclear lumen

Organism: Homo sapiens
Source: Harmonizome dataset COMPARTMENTS Experimental Protein Localization Evidence Scores
Set type: cellular component
Association: protein-cellular component associations by integrating evidence from experimental studies
Measurement: association by data aggregation

The volume enclosed by the nuclear inner membrane. (Gene Ontology, GO_0031981)

Genes (991):
NOLC1, RRP1B, RRP1, DDX21, KRI1, NOP58, UTP6, CFAP97, EBNA1BP2, PLPP4, RSL1D1, CTSB, NOC2L, AKAP4, CCDC86, NFKBIE, IP6K1, DNTTIP2, IFI16, ANKRD40, RIF1, CCDC136, PES1, SURF6, SURF2,
RPUSD3, INTS4, ACTL6B, DCXR, RAD51, MRM2, ODF2L, GNL2, MKI67, ZNF519, NDE1, SRFBP1, ACAP2, TBL3, DKC1, NOP56, CRBN, UBTF, NOP53, CDHR3, TUT4, NOP14, XRN2, ACTL9, POLR1G,
ARHGAP11A, SYNJ2, LRRC71, POLR1A, NIFK, TNFAIP1, OSCP1, NUCLEOLIN, RESF1, BMS1, USP36, DDX18, FMR1NB, POLR1F, EXOSC9, PCGF5, GTPBP4, CC2D1A, CDKN2A, MEOX1, ZCCHC7, POLR2F, PDCD11, BYSL, CFAP95,
SUB1, KRR1, USF3, BRF2, RRP15, BCLAF1, GINM1, FNBP1, EIF3F, ZNF507, TCOF1, SPATA32, BRIX1, TTF1, KNOP1, WDR3, NPM1, C10orf95, PUM3, NSRP1, BPGM, ZNF800, ETV4, KDM5D, NSMAF,
NOP2, RIMKLA, MPHOSPH10, FSAF1, C8orf48, SMARCA4, KRT80, SUPT20H, CCDC59, CPS1, ZSCAN1, SLC35F4, EXOC4, HMGXB3, CCDC137, ZNF669, GSTM3, CATSPERQ, FRMD8, CPNE3, LSM7, ATXN7L2, ZBTB43, EEFSEC, NIBAN2,
PDRG1, TREX1, NCF2, PDZD8, OSGIN2, IRAK4, ANKEF1, OTULINL, PDLIM5, ATXN2, CCDC61, IER5, PPFIA3, BUD23, MRPL53, SEPTIN5, NEK1, NPM3, ARFGAP2, TSPOAP1, TRO, CUTC, DUS3L, FIGNL1, SDR9C7,
VWA5B2, PUS7L, MED27, MED21, GLCCI1, ZBTB5, NUAK2, NUAK1, C1orf50, USP28, BNIP2, H1-10, MTDH, DYRK1A, THAP6, HOMER2, CXXC5, ATE1, TSG101, FIRRM, PDIA5, MCEE, OSBP, TXNDC2, PRMT7,
LRWD1, HEATR1, HEATR3, N4BP1, KALRN, ADM, TMEM120B, DHX57, PRMT5, ZNF668, SLBP, GCKR, ZSCAN25, PNKP, CHCHD1, TUB, COX10, RABGAP1L, PPP2R3A, CA13, HEXD, ACTL7A, SPNS1, WDR55, MACIR,
TACC2, IRS1, DNTTIP1, TRA2A, ECHDC3, GFPT1, BHLHE40, ANKS6, ERMP1, ATF3, RPL34, RPL26L1, DIMT1, SLC28A3, ZNF320, ATP8B2, MAGED2, PLK4, PLK1, CCDC34, CCDC38, ENSA, KIF2B, TMEM143, RPS3A,
URB2, ZBTB33, ZBTB37, TRIM41, SREBF2, SMIM8, EHBP1L1, CSNK1D, BMAL2, ZNF354A, HMGN2, HMGN5, MON2, PFDN2, PFDN1, S100A2, ATG10, FAM174C, PEX14, ZNF106, LRCH2, LRCH1, PRKAB1, PJA1, ABCF2,
ABCF3, HIF1A, NOC4L, C19orf25, DCUN1D5, RPS19BP1, TIAM2, GSKIP, ZNF75A, LARS2, ATPAF1, CCBE1, OSBPL3, FAM3A, MT-ATP8, CCDC148, CCDC149, LCORL, OLIG2, NOL6, STAG3, CCT5, SNAP25, SIRT7, SIRT2,
CRYL1, VRK1, COA4, RBM3, HAUS7, UBE2T, SWI5, TSEN15, SNX7, NOL8, DENND5B, RPP30, TCHHL1, RPP38, RPL13A, SLC30A5, HMGA1, MED16, MED12, SNX5, NAA10, SEPTIN7, LY6K, COL13A1, MBIP,
IQGAP3, TXNRD1, LTV1, SMC6, CCDC88C, NCAPD2, ZNF687, METTL5, METTL1, TOX4, ANAPC11, MYC, TRMT1L, ABHD14B, AATF, DTD1, CYB5D2, VSIG4, TEX264, TAF13, GATA3, FRMD4B, HSPA12B, MRPS31, SPC24,
TERB2, DNAL4, NUB1, NFATC3, ATP2B1, GSS, P3H1, NOP16, MIS18BP1, CRACR2A, KDM4A, DTYMK, STK24, CCDC127, GLI3, ORC1, CHLSN, ARFIP2, STARD7, SAMD15, CMAS, PGRMC1, SOCS7, SANBR, PPM1B,
PPM1E, NLK, GON7, RECQL5, RNMT, NFIC, YAP1, FKBP5, GORAB, PIM1, GRAMD2A, CDV3, PRRC2C, PHF12, VGLL4, VGLL3, QTGAL, SPRY3, TGDS, YIPF6, SAPCD2, NFIB, NOM1, ZNF77, ZNF76,
ZNF71, ALDOC, BMPR1B, STAT1, NIN, LINGO2, RPL10A, RRS1, CRAMP1, HTRA2, RPL21, RPL26, SNAPIN, SEPHS2, TMEM42, DMAC2, RPN1, SRPK2, DAP3, TTK, ARMC9, HJURP, ACSL5, AP1AR, NEURL4,
ACTA2, SP110, RBL2, BCAM, HS1BP3, STX16, STX17, LSM3, RSPH4A, SLC1A3, LPIN1, ZMYM4, XKR4, ELAVL1, PHRF1, MLH1, CRY1, TMA7, PIGR, PIGO, TIMCC, SRSF9, SRSF5, NDRG4, MYBL1,
FAM32A, DNAJC8, DNAJC6, RNF157, DDX46, DDX47, DDX49, SNRPA, ATP9A, RRP36, SMPDL3A, SHC1, SERGEF, TAOK2, ANGPT4, CDK5RAP3, EIF2B5, RETSAT, RRN3, ZNF16, DTL, ATP6V1F, GCLC, BTN3A3, NELL2,
RAE1, ARID3A, ZCCHC2, ZCCHC9, PARP2, CYB5R1, BCAR1, LURAP1L, SIX1, MCM10, CAMK4, SLFN13, RCOR3, PTMS, GOLGA3, ABCC4, ABCC8, BAZ1B, NUSAP1, CD2, SEPTIN2, TIMM13, UBLCP1, PRSS12, ING1,
SUMO1, POLR2G, RBMX2, ULBP3, TMA16, MRPL3, MRPL4, SH3PXD2B, FAR2, MTMR4, TACSTD2, DEPDC1, IWS1, TRMT5, TRMT6, A2M, PODXL, TIFA, RPL19, RPL18, RPL13, ICE2, STXBP1, DEPDC7, UTP23,
HMCN1, RPS11, MLLT1, THUMPD3, RBBP5, RBM34, RBBP8, RBBP9, ATP6AP2, FEZ2, IFI27L2, RMC1, HINT3, RNASEH1, DMP1, KCNC4, ZSWIM1, LRP12, INO80C, INO80E, WASL, TRIM68, STAR, REXO4, REXO2,
LTBP1, TFPT, TLE1, LSM14B, SIGIRR, TNFRSF21, TRIM52, DIAPH3, KIF3B, CAGE1, C22orf46P, ATRX, RPS23, RPS26, C2CD4B, RABAC1, PHF2, GNL3L, TMEM131L, GAR1, GTF3C1, SPATA2, SRP54, PHAF1, SLAIN2,
FAM193B, BCL2L1, CKAP5, PAGE1, CTTNBP2NL, PFKL, PHF6, CLDND1, COQ5, PHF3, FBXW10B, FBH1, ZCCHC10, DDX24, RNF125, MRPL17, KLK10, PTDSS2, THYN1, SSB, ZNF593, MRI1, HELQ, ANKFN1, RAB29,
DAB2, SFR1, ZNF428, NUP155, NUP153, LIAT1, ZNF146, ZNF140, MS4A8, TEKT2, CDCA8, KXD1, DHX9, EFCAB7, MYBBP1A, HEATR5B, BMAL1, S100A13, TYMSOS, BTNL8, PXMP4, PRSS8, GPBP1, KIF9, OTUD7A,
PSMD1, KDM7A, RNF111, ZC3H14, UTP3, STON2, EDN1, AHDC1, MALT1, ZFAND2B, MAN1A2, CERS5, ATP2C1, TRAPPC11, MXI1, TBC1D13, GLOD4, ACVR1, ZNF622, FEN1, RPL3, RPL5, RPL4, RPL9, RPL8,
EEF1D, MPND, FOXJ2, CIPC, OARD1, ZSCAN16, SMIM20, ZNF787, RNFT1, PCNX4, SCML1, SCML2, SUPT16H, EDF1, MRPS18C, VPS25, C1orf159, MKRN2, ABTB1, FOXM1, PSMD10, RDM1, GPR157, EZR, ACTN4,
ACTN1, ACTN2, ZNF415, RIN2, HDDC2, KLHDC4, SERPINB1, OSR1, KLHL18, CAPS2, ANAPC5, NSD2, AGPS, EEIG2, CHMP6, KCTD17, FAM204A, WDR18, WDR12, EFCAB14, EFCAB13, ADIPOR2, REG1B, REG1A, OPTN,
FKBP14, SORBS1, MCL1, TTC27, TTC28, TP53I3, PIMREG, CCDC175, LRRC23, LYAR, PTPN18, ERGIC2, FKBP15, FBXO11, CDC42EP3, RSRC2, MGA, MPHOSPH6, MPHOSPH8, LAMB3, DYNC1I2, PCSK7, NDEL1, ILF3, MAP1S,
STEEP1, PHACTR2, PSMD13, WDCP, DCTN3, TSR2, ARL2, RBM28, KBTBD2, KBTBD7, TPPP3, CAMSAP1, PPIB, PPID, RRP8, LRRC7, DCTN6, SPTY2D1, KDM2A, NTMT2, CCDC106, SGF29, EXOC3-AS1, CAMLG, MAP2,
LRP4, MKNK2, ZNF275, ZNF276, ABCB8, AGAP2, TXN2, RPL7A, H1-2, MRPS9, AEN, TAF4B, CYTH1, NLE1, SIPA1, TRIM3, ZFHX4, MOB2, EXOSC10, LEUTX, SOS1, CAB39, USP6NL, RPAP2, PNO1,
RPAIN, PWP1, PWP2, AFF4, CTSV, FANCG, UBXN11, IDI1, RYK, RTF2, MAP3K9, MDN1, MED8, SLIT2, XPO6, IQSEC1, EEF1B2, STN1, STAG2, NRG2, SNX15, SNX16, POFUT1, AMPD3, UTP18,
EN1, ELL3, POLR1B, TRAF6, RCN2, GPRC5B, SMARCB1, SUCO, CSTB, AXIN1, PITX1, RUSF1, KIF1B, GALNT6, CRELD1, BPTF, DNAH5, DDX55, DDX51, DDX50, DDX52, RIOK1, ALG14, ESF1, SLC38A10,
KCTD6, NXF1, SS18L2, ZNF404, DDAH1, SPIN4, POPDC3, ZNF397, AFG2B, SGMS1, C2CD2L, TXN, PAPSS1, DCAF10, DCAF13, DPH6, MED12L, TOP2A, S100A3, TPCN2, ACAT2, PPP1R7, NOVA1, PSTK, PRDM10,
CAPG, CHD2, CHD3, RASSF4, MYO10, MRPL23, CDK12, MMP24, PELP1, CDKN1B, LARP4, RAPGEFL1, RNF8, SMDT1, C1D, METTL25B, GET3, LBX2, CSKMT, B3GNT5, DNAJA2, RAC1, LARP4B, NBEAL1, PRDM1,
C12orf43, DNHD1, KANSL3, TRIB3, MIF4GD, MEAK7, ARID5A, FLOT2, IDH3G, CMSS1, FTSJ3, MYL5, CFLAR, DPYSL2, ATG4A, BEGAIN, ZC3H15, THSD4, ETV6, BORA, MAP2K5, PBDC1, CLEC16A, VPS50, FGF5,
SLC19A2, MRTO4, PBXIP1, MTCL2, C11orf68, TRDMT1, SPATS2L, DTWD1, ATP5PD, ACADVL, MRPL40, APBA2, CDCA7L, ALAS1, LIG1, TMEM187, USO1, AKAP11, ABHD3, UTP11, DNAJC28, PPDPF, CALML5, ZFP64, WDR74,
ZNF670, RIOX2, PDCD7, NUFIP1, MIX23, VCF1, UBFD1, SCAF11, CFAP36, ATOSB, ATOSA, VILL, NSUN5, CDC5L, TCEA1, ERICH1, SMAD7, PHLDA2, LRRC40, LRRC47, PYCARD, VAX1, THAP12, RREB1, TFAP2C,
TMCC1, CCM2, COIL, MARCKS, SPG11, LLGL1, FNDC9, XPC, PPCS, OSER1, NCKAP5, UBR3, AGPAT4, PTPN6, EVC, MSL3, SYTL3, DGAT1, CECR2, TICAM1, GALNT11, SCAND3, TEX35, SMG6, CPT2,
HOMEZ, INPP5J, BARD1, NOL11, EIF3A, EIF3L, KIF18B, KRABD3, GSTO1, GSTO2, GRWD1, ZBED5, DDX10, APOL6, STOX1, IPO9, SLC7A5, PARN, PRRX1, SKP2, INCENP, TULP3, TBCA, AK9, WDFY3,
TBC1D20, FADS3, CMPK1, TMX1, AKR1A1, FSTL5, USP37, NGDN, MMP9, CERCAM, STARD13, PAFAH1B2, PELO, GREB1L, DLG3, PSPC1
